microRNA set: regulation of Rho guanyl-nucleotide exchange factor activity (GO:2001106)
Species: Mus musculus
Database: miEAA, GO Annotations indirect mature

microRNAs (30):
- mmu-miR-297a-5p
- mmu-miR-466i-3p
- mmu-miR-466i-5p
- mmu-miR-466d-5p
- mmu-miR-511-3p
- mmu-miR-466e-3p
- mmu-miR-466l-5p
- mmu-miR-1187
- mmu-miR-1198-5p
- mmu-miR-466a-3p
- mmu-miR-466p-5p
- mmu-miR-466a-5p
- mmu-miR-466e-5p
- mmu-miR-466o-3p
- mmu-miR-466k
- mmu-miR-1b-5p
- mmu-miR-297b-5p
- mmu-miR-669m-3p
- mmu-miR-466n-3p
- mmu-miR-362-3p
- mmu-miR-297b-3p
- mmu-miR-466f-3p
- mmu-miR-466p-3p
- mmu-miR-466b-3p
- mmu-miR-466m-3p
- mmu-miR-329-3p
- mmu-miR-466d-3p
- mmu-miR-297c-5p
- mmu-miR-467g
- mmu-miR-466c-3p
